Organism: Danio rerio
Source: ZFIN single-gene phenotypes, by affected structure or process
Aspect: biological process

Genes whose perturbation gives this phenotype (3):
- myo1d (myosin 1D): (process quality) myo1d<nce16b/nce16b> ZDB-PUB-180518-3
- llgl2 (LLGL scribble cell polarity complex component 2): (disrupted) AB/TU + MO1-llgl2 ZDB-PUB-160615-2
- cdx1b (caudal type homeobox 1 b): (disrupted) cdx1b<as39/as39> (AB) ZDB-PUB-201120-146

Further genes annotated to more specific terms (11):
- dcaf7 (ddb1 and cul4 associated factor 7)
- camk2b2 (calcium/calmodulin dependent protein kinase II beta 2)
- sox2 (SRY-box transcription factor 2)
- lpar3 (lysophosphatidic acid receptor 3)
- dyrk1b (dual specificity tyrosine phosphorylation regulated kinase 1B)
- setdb2 (SET domain bifurcated histone lysine methyltransferase 2)
- gdf3 (growth differentiation factor 3)
- spaw (southpaw)
- camk2g1 (calcium/calmodulin dependent protein kinase II gamma 1)
- camk2a (calcium/calmodulin dependent protein kinase II alpha)
- enpp2 (ectonucleotide pyrophosphatase/phosphodiesterase 2)

Phenotype: determination of left/right asymmetry in nervous system
The establishment of the nervous system with respect to the left and right halves.
Identifier: GO:0035545
Parent terms: is a determination of left/right symmetry; part of nervous system development
Child terms with annotated genes: determination of left/right asymmetry in diencephalon (11)
